# short photoreceptor outer segment

Organism: Mus musculus (genes given as human orthologs)
Source: Harmonizome dataset MPO Gene-Phenotype Associations
Set type: phenotype
Association: gene-phenotype associations from phenotyping studies of knockout mice
Measurement: association by various assays depending on phenotype

decreased length of the photoreceptor region that is rich in the visual pigment rhodopsin (Mammalian Phenotype Ontology, MP_0008587)

Genes (36):
- ATXN7 (ataxin 7)
- CLN8 (CLN8 transmembrane ER and ERGIC protein)
- LCA5 (lebercilin LCA5)
- STRA6 (signaling receptor and transporter of retinol STRA6)
- ATP1B2 (ATPase Na+/K+ transporting subunit beta 2)
- RPE65 (retinoid isomerohydrolase RPE65)
- RP1L1 (RP1 like 1)
- PFDN5 (prefoldin subunit 5)
- NPHP4 (nephrocystin 4)
- TULP1 (TUB like protein 1)
- RBP3 (retinol binding protein 3)
- WHRN (whirlin)
- NAGLU (N-acetyl-alpha-glucosaminidase)
- OAT (ornithine aminotransferase)
- C1QTNF5 (C1q and TNF related 5)
- GNGT1 (G protein subunit gamma transducin 1)
- LAMB2 (laminin subunit beta 2)
- NRL (neural retina leucine zipper)
- ROM1 (retinal outer segment membrane protein 1)
- ATP8A2 (ATPase phospholipid transporting 8A2)
- PRPH2 (peripherin 2)
- CHM (CHM Rab escort protein)
- RHO (rhodopsin)
- USH2A (usherin)
- PDE6A (phosphodiesterase 6A)
- SLC4A7 (solute carrier family 4 member 7)
- RPGR (retinitis pigmentosa GTPase regulator)
- SAXO6 (stabilizer of axonemal microtubules 6)
- RP1 (RP1 axonemal microtubule associated)
- CEP290 (centrosomal protein 290)
- FSCN2 (fascin actin-bundling protein 2, retinal)
- NR2E3 (nuclear receptor subfamily 2 group E member 3)
- CRB1 (crumbs cell polarity complex component 1)
- GUCA1A (guanylate cyclase activator 1A)
- LRAT (lecithin retinol acyltransferase)
- NXNL2 (nucleoredoxin like 2)

Link: http://www.informatics.jax.org/searches/Phat.cgi?id=MP:0008587
